Gene list: Wnt signaling pathway (GO:0016055)
Species: Caenorhabditis elegans
Database: WormEnrichr library GO Biological Process AutoRIF
Set type: genes linked to the term through PubMed papers that mention both

Genes (88):
- acr-16 (Acetylcholine receptor subunit alpha-type acr-16)
- apr-1 (Adenomatous polyposis coli protein;Adenomatous polyposis coli protein-related protein 1)
- bar-1 (Beta-catenin/armadillo-related protein 1)
- bli-1 (Cuticle collagen bli-1)
- cacn-1 (Splicing factor Cactin)
- cam-1 (Tyrosine-protein kinase receptor cam-1)
- cdc-42 (Cell division control protein 42 homolog)
- chw-1 (CHp/Wrch Rho-like protein homolog)
- col-38 (Cuticle collagen 38)
- col-49 (Cuticle collagen 49)
- col-71 (Cuticle collagen 71)
- cul-3 (Cullin family profile domain-containing protein;Cullin neddylation domain-containing protein;Cullin-3)
- cwn-1 (Protein Wnt-1)
- cwn-2 (Protein Wnt-2)
- daf-16 (Forkhead box protein O)
- dlg-1 (Disks large homolog 1)
- dpy-19 (C-mannosyltransferase dpy-19)
- dsh-1 (DiSHevelled related)
- dsh-2 (DiSHevelled related)
- eel-1 (HECT-type E3 ubiquitin transferase)
- egl-10 (Regulator of G-protein signaling egl-10)
- egl-18 (Putative transcription factor egl-18)
- egl-20 (Protein Wnt)
- egl-5 (Homeobox protein egl-5)
- elt-3 (Transcription factor elt-3)
- enu-3.1 (ENhancer of Uncoordination)
- enu-3.6 (ENhancer of Uncoordination)
- eor-1 (C2H2-type domain-containing protein;Zinc finger protein)
- F46C5.9 (WD_REPEATS_REGION domain-containing protein)
- fbxb-3 (F-box domain-containing protein)
- fmi-1 (Cadherin EGF LAG seven-pass G-type receptor fmi-1)
- frk-1 (Fer-related kinase 1)
- gpr-1 (G-protein regulator 1)
- hmp-2 (Armadillo/beta-catenin-like repeat protein;Beta-catenin-like protein hmp-2)
- hsf-1 (Heat shock transcription factor hsf-1)
- kin-19 (Casein kinase I isoform alpha)
- let-70 (Ubiquitin-conjugating enzyme E2 2)
- let-99 (Protein let-99)
- lig-4 (DNA ligase IV)
- lin-12 (lin-12/Notch intracellular domain)
- lin-17 (Frizzled-4)
- lin-18 (Inactive tyrosine-protein kinase RYK)
- lin-22 (Helix-loop-helix protein lin-22)
- lin-23 (F-box domain-containing protein;F-box/WD repeat-containing protein lin-23)
- lin-3 (EGF-like domain-containing protein;Protein lin-3)
- lin-44 (Abnormal cell lineage protein 44)
- lin-5 (Spindle apparatus protein lin-5)
- lit-1 (Serine/threonine kinase NLK)
- lon-2 (LONg)
- mab-5 (Homeobox protein mab-5)
- mdl-1 (Mad-like protein 1)
- mes-1 (Protein mes-1)
- mig-14 (Protein wntless homolog)
- mig-5 (Segment polarity protein dishevelled homolog mig-5)
- mom-4 (Mitogen-activated protein kinase kinase kinase mom-4)
- mom-5 (Protein mom-5)
- nhr-67 (Nuclear hormone receptor family member nhr-67)
- nob-1 (Homeobox protein nob-1)
- par-5 (14-3-3 domain-containing protein;14-3-3-like protein 1)
- par-6 (Partitioning defective protein 6)
- pha-4 (Defective pharyngeal development protein 4)
- pkc-3 (Protein kinase C-like 3)
- plr-1 (putative E3 ubiquitin-protein ligase plr-1)
- pop-1 (Protein pop-1)
- pqm-1 (Zinc finger transcription factor pqm-1)
- prkl-1 (LIM zinc-binding domain-containing protein)
- rbx-1 (RING-box protein 1)
- ref-2 (Zinc finger transcription factor ref-2)
- rig-3 (Neuronal immunoglobulin domain-containing protein rig-3)
- rme-1 (Dynamin-type G domain-containing protein)
- rnf-1 (RING-type domain-containing protein)
- sdn-1 (Syndecan;putative syndecan)
- set-16 (PHD-type domain-containing protein)
- siah-1 (E3 ubiquitin-protein ligase siah-1)
- skn-1 (BZIP domain-containing protein;Protein skinhead-1)
- snx-3 (Sorting nexin-3)
- spr-4 (Suppressor of presenilin protein 4)
- src-1 (Tyrosine protein-kinase src-1)
- sys-1 (Beta-catenin homolog sys-1)
- tgn-38 (Trans-Golgi network integral membrane protein 2)
- toca-1 (Transducer of Cdc42-dependent actin assembly protein 1 homolog)
- toca-2 (Transducer of Cdc42-dependent actin assembly protein 2 homolog)
- ttx-3 (LIM/homeobox protein ttx-3)
- unc-5 (Netrin receptor unc-5)
- unc-6 (Netrin unc-6)
- vang-1 (Vang-like protein)
- wrm-1 (Armadillo repeat-containing protein wrm-1)
- wve-1 (WH2 domain-containing protein;Wiskott-Aldrich syndrome protein family member)
